inviable after spore germination, before germ tube formation
Schizosaccharomyces pombe, PomBase single-locus phenotype annotations

A phenotype in which a spore germinates but dies before forming a germ tube or dividing. Such spores exit dormancy and undergo isotropic swelling but the spore wall does not rupture and no germ tube emerges.

Identifier: FYPO:0006211
Synonyms: inviable following spore germination, before germ tube formation; inviable germinated spore, without germ tube formation; lethal after spore germination, before germ tube formation
Parent terms: is a inviable after spore germination, without cell division
Child terms with annotated genes: inviable after spore germination, before germ tube formation, during copper ion starvation (3)

Genes whose perturbation gives this phenotype (1):
- pkd2 (plasma membrane TRP-like calcium ion channel Pkd2): pkd2delta (deletion, cell growth assay) PMID:31116668

Further genes annotated to more specific terms (3):
- ctr4 (Cu(2+) transporter complex subunit Ctr4)
- cuf1 (Cu-sensing transcription factor Cuf1)
- ctr5 (Cu transporter complex subunit Ctr5)
